CYB561D2
Homo sapiens, miEAA, NPInter mature

microRNAs (8):
hsa-miR-199a-5p, hsa-miR-199b-5p, hsa-miR-3129-5p, hsa-miR-34a-3p, hsa-miR-34c-5p, hsa-miR-425-5p, hsa-miR-449a, hsa-miR-449b-3p
